KLF1 (KLF transcription factor 1)
Homo sapiens, RegNetwork

Targets (8):
CSNK2A1, CSNK2A2, FLI1, HBB, IL12B, PRKACA, SMARCB1, SMARCC1
